Organism: Drosophila melanogaster
Source: FlyEnrichr library GO Biological Process 2018
Set type: genes annotated to a Gene Ontology biological process

Genes (16):
msk, ave, Egfr, pros, lz, ebi, Delta, ru, N, rg, eya, ttk, sv, sdk, emc, Usp47

Set: compound eye cone cell differentiation (GO:0042675)
